# histone dopaminyltransferase activity

Organism: Gallus gallus
Source: Gene Ontology annotations
Aspect: molecular function
Evidence codes: IEA electronic annotation; ISS sequence or structural similarity

Catalysis of the reaction: dopamine + L-glutaminyl-[histone] = 5-dopaminyl-L-glutamyl-[histone] + NH4+.

Genes annotated directly (1):
- TGM2 (transglutaminase 2): enables, IEA; ISS

Identifier: GO:0120297
Parent terms: is a peptide dopaminyltransferase activity; is a histone modifying activity
